Organism: Homo sapiens
Source: Harmonizome dataset Pathway Commons Protein-Protein Interactions
Set type: interacting protein
Association: protein-protein associations from low-throughput or high-throughput protein-protein interaction data
Measurement: association by data aggregation

Genes (28):
ARRB1 ARRB2 BMF CALM1 CAMK2A CCR3 CSNK1A1 CXCR3 DNM1 DPP4 FKBP1A MAP2K3 MAP2K6 MAPK1 MAPK3 NFATC2 NFATC3 NOS3 PAX8 PPP3CB PRKCA PRKCB PRKCD PRKCG PTK2
PTK2B RASGRP2 SPHK1

Gene set: CXCL9
chemokine (C-X-C motif) ligand 9. This antimicrobial gene encodes a protein thought to be involved in T cell trafficking. The encoded protein binds to C-X-C motif chemokine 3 and is a chemoattractant for lymphocytes but not for neutrophils. [provided by RefSeq, Sep 2014] (NCBI Entrez Gene Database, 4283)
Link: http://www.ncbi.nlm.nih.gov/gene/4283
